Transcription factor: elt-1 (GATA-type domain-containing protein;Transcription factor elt-1)
Species: Caenorhabditis elegans
Database: TFLink, small- and large-scale evidence

Targets (1174):
aak-2, aakb-2, aakg-5, aars-1, aat-3, abcf-2, acin-1, acly-2, aco-1, aco-2, acr-12, acr-14, acr-18, acr-19, acs-13, acs-2, acsd-1, act-1, act-2, act-3, act-4, acy-1, acy-3, adk-1, adm-2,
afd-1, afmd-1, agl-1, agt-2, ahcy-1, ain-1, aip-1, aipl-1, ajm-1, akap-1, akap-17A, akt-2, aldo-2, alg-1, alg-2, alg-5, algn-10, algn-13, alh-1, alh-3, alh-9, aman-2, ant-1.1, apa-2, apb-1,
apd-3, aps-2, apt-9, aqp-1, aqp-8, arf-1, arf-5, arl-3, arrd-19, asb-2, asd-2, ash-2, atad-3, atf-6, atf-7, atg-18, atg-9, atg9, atgl-1, athp-1, atm-1, atp-1, atp-2, atp-3, atp-5,
attf-2, atx-2, bag-1, bah-1, bath-42, bet-2, bgnt-1.2, bgnt-1.3, bgnt-1.6, bli-6, bmy-1, bpnt-1, bra-2, btbd-10, bud-31, bus-17, C51G7.1, cam-1, cap-2, car-1, catp-7, cblc-1, cbp-1, cbs-1, ccar-1,
ccch-1, ccdc-47, cct-1, cct-8, ccz-1, cdc-14, cdc-48.1, cdc-6, cdh-10, cdk-4, cdk-5, cdk-7, cdr-7, cebp-1, cec-5, ced-5, ced-9, ceh-13, ceh-20, ceh-38, ceh-39, cel-1, CelDi5, cept-2, cfim-1,
cgh-1, cgt-3, chd-3, chd-7, che-14, chk-1, chmp-7, chst-1, cht-1, cids-2, cJTB-like, cku-80, clec-104, clec-196, clec-234, clec-266, clec-53, clp-2, clp-4, cls-2, clsp-1, clu-1, cnb-1, cnc-3, cnc-4,
cnk-1, cnnm-2, coa-3, coa-5, cogc-2, cogc-8, col-10, col-102, col-107, col-117, col-121, col-130, col-133, col-154, col-167, col-172, col-174, col-185, col-2, col-38, col-40, col-62, col-63, col-65, col-71,
col-72, col-76, col-77, col-93, copd-1, copz-1, cox-14, cox-5A, cox-5B, cox-6B, cox-6C, cpf-2, cpg-7, cpn-3, cpna-5, cpsf-1, cpt-2, cpz-2, crh-1, crh-2, crt-1, csn-5, ctf-4, ctg-1, cth-1,
cts-1, cut-2, cuti-1, cutl-2, cutl-8, cyc-1, cyc-2.1, cye-1, cyl-1, cyn-1, cyn-10, cyn-11, cyn-3, cyn-4, cyp-13A2, cyp-14A5, cyp-34A1, cysl-2, dab-1, dad-1, daf-14, dao-3, dao-5, dbd-2, dcn-1,
dcp-66, dct-6, ddo-2, ddp-1, ddr-2, ddx-15, ddx-17, dex-1, dhhc-14, dhhc-4, dhs-27, dhs-4, dhs-6, dhs-8, din-1, dld-1, dlg-1, dlst-1, dmsr-8, dnc-1, dnj-10, dnj-12, dnj-13, dnj-14, dnj-19,
dnj-20, dnj-22, dnj-28, dnj-5, dnj-7, dnj-9, dnsn-1, dot-1.1, dph-2, dpm-3, dpy-10, dpy-14, dpy-17, dpy-20, dpy-23, dpy-3, dpy-30, dpy-7, drap-1, drr-2, dsl-3, dsl-7, dtmk-1, dvc-1, ears-2,
eat-16, ech-2, ech-5, eef-1A.1, eef-1B.1, eef-1B.2, eef-1G, eef-2, eel-1, egg-5, egl-30, egl-44, eif-1.A, eif-3.B, eif-3.C, eif-3.E, eif-3.J, ekl-4, elb-1, elo-2, elt-1, emb-1, emb-27, enpl-1, ent-6,
eor-2, epc-1, epg-7, epg-9, epn-1, erfa-3, etr-1, evl-14, fah-1, fan-1, farl-11, fars-1, fasn-1, fau-1, fbxa-3, fbxa-61, fbxb-57, fbxb-58, fbxb-75, fbxb-85, fbxb-96, fbxc-19, fbxc-36, fbxc-44, fce-2,
fib-1, fic-1, fip-5, fipr-21, fis-2, fkb-1, fkb-5, fkh-7, fln-2, flp-23, fnta-1, fox-1, frpr-13, frpr-15, ftt-2, fubl-3, fum-1, fust-1, fzr-1, fzy-1, gap-2, gar-3, gbb-1, gbf-1, gcc-1,
gcy-20, gcy-31, gdh-1, gei-6, ger-1, gex-3, gfat-1, gfi-3, glb-22, glct-1, glct-3, glct-4, glct-5, glf-1, glit-1, gln-1, gln-3, glr-4, gly-12, gly-13, gly-16, gly-2, gly-20, gmd-2, gmeb-1,
gmps-1, gob-1, gpap-1, grd-10, grd-13, grd-14, grd-3, grd-4, grd-5, grk-1, grl-10, grl-31, grld-1, grsp-3, gst-20, gst-27, gstk-1, gtf-2E2, gtsf-1, hach-1, haf-3, haf-6, hat-1, hch-1, hcp-6,
hda-1, hel-1, hex-3, him-17, hint-3, hir-1, his-1, his-2, his-24, his-3, his-4, his-48, hlh-11, hlh-30, hmg-1.2, hmgs-1, hog-1, hpo-9, hpr-17, hrpa-1, hrpf-2, hrpk-1, hrpu-1, hsp-1, hsp-110,
hsp-3, hsp-6, hsp-60, hsp-90, hsr-9, hst-2, hst-6, htz-1, hxk-3, hyls-1, icd-1, icd-2, icp-1, idhg-1, ifb-1, ifbp-1, ife-4, ifet-1, iff-2, ify-1, igdb-1, igdb-2, igdb-3, ile-2, ilys-3,
ima-1, ima-2, imb-3, immp-1, immt-1, imp-2, ins-24, ins-39, ints-1, ints-4, ints-8, inx-13, ipla-2, ipla-6, ire-1, irx-1, isw-1, jac-1, jhdm-1, jmjd-1.2, jmjd-4, jph-1, jtr-1, jun-1, kbp-4,
kel-3, kgb-1, kin-1, kin-20, kin-29, klc-1, klp-18, knl-3, krr-1, kynu-1, lact-8, larp-1, ldh-1, lec-4, lect-2, let-504, let-607, let-630, let-70, lfi-1, lgg-1, lgg-2, lido-1, lido-7, lig-4,
lim-9, lin-14, lin-22, lin-28, lin-36, lin-38, lin-39, lin-42, lin-49, lin-53, lin-54, lin-56, lin-59, lin-66, lin-7, lin-9, lir-1, lit-1, lmtr-3, lon-3, lpd-7, lpr-3, lpr-4, lpr-5, lsm-7,
lst-4, maa-1, mab-21, madf-11, madf-2, magu-2, malt-1, manf-1, mans-3, math-33, max-1, mbk-1, mboa-2, mca-1, mccc-1, mcd-1, mce-1, mcm-2, mcm-4, mcrs-1, mct-4, mdh-1, mdh-2, mdl-1, mdt-1.2,
mdt-19, mdt-6, mec-9, mek-5, mel-32, met-1, metl-1, metr-1, mev-1, mex-1, mex-5, mfb-1, mgat2, micu-1, mif-3, mif-4, mig-13, mig-22, mig-38, mig-5, misc-1, miz-1, mlcd-1, mma-1, mnk-1,
mog-3, mog-4, mog-5, mogs-1, mom-5, mpk-2, mrck-1, mrg-1, mrp-2, mrpl-16, mrpl-28, mrpl-37, mrpl-45, mrpl-49, mrps-28, mrps-7, msra-1, mtcu-2, mtm-3, mtrr-1, mtss-1, mtx-1, mut-15, mvb-12, mvk-1,
myrf-1, myrf-2, nac-2, nap-1, nas-10, nasp-2, natb-1, natc-1, nbet-1, ncs-2, ncx-4, ndc-80, ndk-1, ndx-6, ndx-8, nekl-3, nep-1, nep-5, nglcat2, nglcat3, nhl-2, nhr-105, nhr-114, nhr-116, nhr-119,
nhr-127, nhr-132, nhr-137, nhr-139, nhr-140, nhr-141, nhr-142, nhr-145, nhr-149, nhr-152, nhr-155, nhr-168, nhr-169, nhr-175, nhr-177, nhr-179, nhr-19, nhr-201, nhr-218, nhr-23, nhr-25, nhr-251, nhr-256, nhr-257, nhr-260,
nhr-265, nhr-270, nhr-3, nhr-32, nhr-34, nhr-44, nhr-46, nhr-47, nhr-48, nhr-49, nhr-56, nhr-57, nhr-58, nhr-60, nhr-61, nhr-66, nhr-68, nhr-72, nhr-74, nhr-77, nhr-81, nhr-82, nhr-89, nhr-90, nhr-94,
nhx-4, nipa-1, nipi-3, nlp-24, nlp-31, nlp-32, nlp-33, nlp-34, nmad-1, nmat-2, noah-1, nol-10, nol-56, nol-58, nola-3, nos-3, npa-1, npp-14, npp-18, npp-3, npp-6, npp-7, npp-8, npr-23, nra-2,
nrde-2, nrde-3, nrde-4, nspc-17, nstp-3, nstp-8, ntl-11, ntl-2.1, num-1, nuo-1, nurf-1, oac-10, oac-11, oac-25, oac-30, oac-35, oac-45, oac-46, oac-51, obr-4, ocr-2, ogdh-2, ogt-1, olrn-1, osr-1,
otub-2, pab-1, pab-2, pabp-2, pals-27, pan-1, panl-3, par-1, par-2, par-3, par-5, pas-4, pbo-6, pbrm-1, pbs-3, pbs-7, pck-2, pcn-1, pct-1, pde-12, pde-4, pdhk-2, pdi-3, perm-3, pfd-1,
pfd-6, pfs-2, pgph-3, phb-1, phip-1, phm-2, pho-10, pie-1, pigl-1, pigm-1, piit-1, pinn-1, pix-1, pld-1, plk-2, plrg-1, pms-2, pmt-1, pmt-2, pole-1, polh-1, pph-4.1, ppk-3, ppm-1.A, ppm-2,
pqn-20, pqn-21, pqn-51, pqn-59, pqn-72, pqn-87, praf-3, prk-1, prkl-1, prmt-4, prp-19, prp-8, prx-1, prx-3, pry-1, psf-1, pssy-1, ptps-1, ptr-18, ptr-4, ptrn-1, puf-9, pxf-1, pxn-1, pygl-1,
rab-1, rab-10, rab-14, rab-18, rab-30, rab-5, rab-7, ragc-1, ram-2, ran-1, ran-2, ran-3, rbc-1, rbc-2, rbd-1, rbf-1, rbg-3, rbm-5, rbr-2, rcor-1, rde-2, rde-4, rec-8, ret-1, rfc-4,
rga-1, rga-8, rgef-1, rgs-4, rgs-7, rheb-1, rig-6, ril-1, riok-1, rmd-2, rme-4, rnf-1, rnf-121, rnp-2, romo-1, rpa-2, rpac-19, rpb-11, rpb-3, rpb-7, rpl-10a, rpl-11.2, rpl-12, rpl-13, rpl-14,
rpl-15, rpl-18, rpl-18A, rpl-21, rpl-22, rpl-23, rpl-24, rpl-28, rpl-29, rpl-3, rpl-30, rpl-31, rpl-35, rpl-35A, rpl-36, rpl-36A, rpl-37A, rpl-39, rpl-4, rpl-41.2, rpl-5, rpl-6, rpl-7A, rpl-9, rpn-11,
rpn-3, rpn-5, rpn-9, rps-10, rps-11, rps-12, rps-14, rps-15, rps-15A, rps-17, rps-19, rps-20, rps-23, rps-24, rps-25, rps-26, rps-27, rps-27A, rps-28, rps-29, rps-3, rps-3A, rps-4, rps-5, rpsa-1,
rpt-1, rrf-3, rsl-24D1, rsp-1, rsp-2, rsp-6, rsp-7, rsr-1, rtfo-1, ruvb-2, saeg-1, sams-1, sams-3, sao-1, sas-4, sas-5, sas-6, sax-2, sbt-1, scc-1, scc-2, scd-1, sco-1, scpl-3, sdha-1,
sdz-5, sec-15, sec-24.1, sec-3, sec-61.B, sec-61.G, seip-1, sel-5, selt-1.1, serp-1.1, sesn-1, set-16, set-17, set-2, set-21, set-26, set-4, sftd-3, sgt-1, simr-1, sip-1, ska-1, ska-3, skn-1, skr-1,
skr-19, slc-25A21, slc-25A42, sly-1, sma-9, smg-2, smgl-2, smp-1, smp-2, smr-1, sms-2, smu-1, smu-2, snap-1, snr-1, snr-4, snrp-40.1, snt-2, snx-13, snx-17, somi-1, sop-3, sor-3, spas-1, spat-1,
spat-3, spc-1, spcs-2, spd-5, spe-39, spe-48, spk-1, spl-2, spn-4, spr-2, sprr-2, spsb-1, sqd-1, sqrd-1, sqt-1, sqt-3, sqv-4, srap-1, sre-1, sre-23, srgp-1, srh-16, srh-2, srh-23, srh-24,
srh-89, sri-5, srlf-1, srlf-36, srpa-68, srv-21, srv-7, ssb-1, ssup-72, str-7, subs-4, sucl-1, sup-1, sup-17, supr-1, svh-5, swp-1, swsn-3, swsn-6, swt-5, swt-6, syf-2, sym-1, sym-4, syx-5,
syx-6, szy-20, taf-12, taf-4, tag-10, tag-123, tag-124, tag-273, tag-280, tag-281, tag-294, tag-325, tag-340, tag-52, tag-65, tag-96, tasp-1, tat-4, tatn-1, tba-2, tba-8, tbg-1, tcer-1, tctn-1, ten-1,
thoc-7, tim-1, tin-13, tlp-1, tmbi-4, tmed-10, tmem-107, tns-1, tomm-20, top-2, tos-1, tpa-1, trap-1, trap-2, trap-3, tre-1, tres-1, trm-2A, trpp-9, tsp-21, ttc-4, ttc-7, ttll-5, ttr-15, ttr-30,
tub-2, twf-2, twk-13, twk-18, twk-39, twk-43, twk-48, twk-5, txdc-12.1, txt-11, uba-5, ubc-25, ubc-3, ubc-7, ubq-1, ubql-1, ubr-4, ubxn-2, ubxn-3, ubxn-6, ucr-1, ufbp-1, uggt-1, ugt-13, ugt-60,
uig-1, umps-1, unc-108, unc-11, unc-115, unc-119, unc-130, unc-16, unc-18, unc-23, unc-29, unc-31, unc-33, unc-4, unc-40, unc-5, unc-60, unc-62, unc-83, unc-84, usp-14, vab-8, vang-1, vdac-1, ver-3,
vgln-1, vha-12, vha-13, vha-14, vha-15, vha-8, vha-9, vhp-1, vig-1, vnut-1, vpr-1, vps-32.1, vps-36, vps-37, vps-4, vps-60, wapl-1, wdr-48, wee-1.3, wht-7, wip-1, wrm-1, wrt-10, wrt-3, wrt-5,
wts-1, wve-1, wwp-1, xbp-1, xbx-6, xnd-1, yap-1, zfp-1, zfp-3, zig-10, zip-1, zip-2, zip-4, zip-9, zipt-11, zipt-9, zmp-5, znf-207, ztf-11, ztf-27, ztf-29, ztf-7, zwl-1, zzz-1
